# pancreas necrosis

Organism: Mus musculus
Source: Mouse Genome Informatics, Mammalian Phenotype annotations of single-gene genotypes

morphological changes resulting from pathological death of pancreas tissue; usually due to irreversible damage

Genes whose perturbation gives this phenotype (8):
- Atp8a2 (ATPase, aminophospholipid transporter-like, class I, type 8A, member 2): Atp8a2<agil-3J>/Atp8a2<agil-3J>
- Ccpg1 (cell cycle progression 1): Ccpg1<tm1a(EUCOMM)Hmgu>/Ccpg1<tm1a(EUCOMM)Hmgu> PMID:29290589
- Kcnh6 (potassium voltage-gated channel, subfamily H (eag-related), member 6): Kcnh6<em1Jkya>/Kcnh6<em1Jkya> PMID:30590050
- Men1 (multiple endocrine neoplasia 1): Men1<tm1Ctre>/Men1<+> PMID:11158604
- Pdcd1 (programmed cell death 1): Pdcd1<tm1Hon>/Pdcd1<tm1Hon> PMID:25964334
- Ptgs2 (prostaglandin-endoperoxide synthase 2): Ptgs2<tm1Unc>/Ptgs2<tm1Unc> PMID:12381531
- Scgb1a1 (secretoglobin, family 1A, member 1): Scgb1a1<tm1Abm>/Scgb1a1<tm1Abm> PMID:9162006
- Vsir (V-set immunoregulatory receptor): Vsir<tm1Lex>/Vsir<tm1Lex> PMID:25964334

Identifier: MP:0009148
Synonyms: necrotic pancreas
Parent terms: is a abnormal pancreas morphology
